STRA6 (Homo sapiens): relations recorded in curated interaction databases

STRA6 interacts with ATF7IP2 (BioGRID) [PMID 33961781]; CLN3 (BioGRID) [PMID 23464991]; GLRX3 (IntAct/BioGRID) [PMID 32296183]; GPR89A (BioGRID) [PMID 33961781]; GPR89B (BioGRID) [PMID 33961781]; JAK2 (IntAct) [PMID 21368206]; KRTAP10-6 (IntAct/BioGRID) [PMID 32296183]; KRTAP6-3 (BioGRID) [PMID 32296183]; LCE2C (IntAct) [PMID 32296183]; MTMR1 (BioGRID) [PMID 33961781]; NDUFB7 (IntAct/BioGRID) [PMID 32296183]; NTRK1 (BioGRID) [PMID 25921289]; NUP35 (BioGRID) [PMID 32344865]; PTPN1 (BioGRID) [PMID 33961781]; PTPN2 (BioGRID) [PMID 33961781]; RER1 (BioGRID) [PMID 33961781]; SLC9A1 (BioGRID) [PMID 33961781]; STXBP3 (BioGRID) [PMID 33961781].